Disease: autosomal dominant intellectual developmental disorder 65
Species: Caenorhabditis elegans
Database: Alliance of Genome Resources disease annotations
Description: An autosomal dominant intellectual developmental disorder characterized by delayed motor and speech acquisition, variably impaired intellectual development, and behavioral abnormalities that has material basis in heterozygous mutation in the KDM4B gene on chromosome 19p13.
Identifier: DOID:0061038
Synonyms: autosomal dominant mental retardation 65; MRD65
Parent terms: is a autosomal dominant intellectual developmental disorder
Evidence codes: IEA electronic annotation

Associated genes (1):
- jmjd-2 (Lysine-specific demethylase 4): implicated via orthology, IEA based on KDM4B (Hsa)
